Gene list: Top 500 down genes for SARS-CoV-2 infection in Rhesus macaques at Group 3 dose in Bronchoalveolar Lavage at 7 DPI from GSE156701
Species: Homo sapiens
Database: Enrichr library COVID-19 Related Gene Sets 2021
Study: GSE156701
Set type: gene sets from coronavirus studies: infection signatures, host interactors and screen hits
Resource: https://maayanlab.cloud/covid19/

Genes (459):
SLC6A20, AIF1, FGD4, AMOTL1, FABP4, SERTAD1, ANKRD55, RETN, ALDOC, GNAS, ARHGAP30, HRH1, CSAD, ZNF81, CDC42BPB, CGNL1, ZCCHC14, FAM151A, CEACAM4, NOB1, ZBED6, BIRC7, CBX6, MYL11, PPP1R15A,
BDKRB2, MFHAS1, AVP, TMTC2, TRIM58, MMP10, SETD1B, QPRT, IL1A, CLCF1, RPL32, BAIAP2L2, PFDN5, S100A4, OR6V1, YBX1, GPR82, MBLAC1, GTF2H5, YRDC, PIM2, CDK3, HPD, ACE2, ICAM3,
SNX20, TLN1, CDC42EP2, ACTN3, PAGR1, GPR85, RPLP1, CHST3, TLCD2, KPNB1, ARHGEF16, KCTD10, MYBPH, TPT1, CENPV, GCHFR, TMEM213, QSOX1, MYBPC2, TSSK6, FAM174B, FYCO1, TRHDE, CCNJ, CD4,
TGFBI, LHX4, USP7, VNN1, ZBTB34, ANGPTL6, HIPK2, SH3PXD2B, KCNK12, MAPK8IP2, UBXN6, SPATC1L, RPS17, SLC6A16, PABPC3, USF2, CAPN11, CRCT1, CBLN4, CLIP4, RAB17, TSHZ1, PRSS21, HOXB7, VSX1,
HNRNPA0, SORCS1, GNL1, MFAP1, TCL1A, CADPS, MOV10L1, ARSD, HUNK, RPL3, ALPK2, IL17D, MLLT6, BAG6, SSNA1, RPS8, FFAR4, COX6C, SLC29A1, BMS1, COLEC12, ZBTB48, JOSD1, IL18BP, C1RL,
CDR1, ABRA, PABPC1, STAC, RRAGD, PDGFC, IGSF8, PDGFA, MAPKAPK2, FZD7, NDUFA7, TMEM121, UTP14C, SDK2, SPSB2, FCRL4, MPND, PNLDC1, CREG2, LST1, SEMA3D, RGS13, CABLES1, CLHC1, PPFIA4,
TPSAB1, TONSL, DOK3, LRRC43, MCF2L2, ALDH3B2, RHOXF2B, APOC2, DNAH9, LDLRAP1, CLEC6A, HBEGF, CPA3, NRN1L, MAML3, LTB4R, HOXB4, AIG1, TNFAIP2, RHOB, IGF1, RAP1A, KCNN3, CELSR1, IRX5,
CD19, RPL23, KIRREL3, RPL21, GABPB2, TNN, KDM4B, OXT, PCF11, LY86, RREB1, CAPNS1, ITPR1, SART1, RPL7A, STMND1, PTGDS, PDZD4, HIP1, RPS4X, GRIP2, CCNI, FRK, CCDC88B, GDF1,
RND1, CARD9, GPD1, FOLR3, TNFRSF9, TMEM91, SLC7A2, PWWP2B, TGFBR3L, PIGZ, NOXO1, RPS23, FER1L6, PON3, GPAM, RPL24, NR1D2, PFAS, FAM120A, MMP9, JAG1, HAS1, FBL, CAPS, LIN7B,
CEACAM1, GOLGA7B, ZGLP1, PRRC2B, USHBP1, BCORL1, TCF23, RPL35, MATK, MYO1G, HYOU1, TCAP, CRIM1, OR2A5, ARRB2, IRS2, SYDE2, POFUT2, SACS, CD1B, TMC1, SLC5A10, BATF3, MT1G, TRMT2A,
ARL4D, EPB41L1, SAFB, ZNF582, TCF7L1, MAGIX, ITPA, TP53I13, MAPK10, DTX4, MTHFD1L, CNFN, MORN1, OPRL1, ECI1, LTBP1, CNGA3, HSPA6, RPLP0, CEBPB, FBXO31, MVD, PROC, BEST1, USP36,
RPL12, COL18A1, PPP4R4, DENND2A, AMER1, CATSPER3, MSRB3, SESN3, DRD2, TPRN, AGT, IGFALS, AR, SOCS2, FOXP4, STAG2, APOBR, MBNL3, WDR86, CDH23, ITPKB, UBALD2, PDLIM7, BAZ2A, RPL8,
YWHAG, SPIB, PTMA, ARG1, CRCP, RXRA, SPINK7, SCGB2A1, DDRGK1, PRUNE2, PURB, CTTNBP2, C4A, B3GNT5, KIF3B, UBD, CLEC5A, GLOD4, MIA, FOXJ2, RAMP1, LPP, FBXW4, RPSA, TMEM185A,
FZD8, TPGS1, FEZ2, BMX, TMEM59L, RPS27A, JPH3, GPR162, TTC36, MT1F, TOX2, HMBOX1, METRN, PRSS12, GIGYF2, SLC6A13, CLEC4E, PRKCSH, SETD1A, PHF1, DNLZ, IER5, GAS2L2, ATP10A, TSSC4,
PHLDA3, ZBTB4, RPS3, TNRC6C, RGL3, SVIL, MC3R, EAF1, GSG1, INHBA, C1QC, ADAMTS2, VAV1, HTR4, WFIKKN1, LHFPL4, ZNF784, MCM7, PTGS1, TEF, EXOC3L4, MICAL3, FAU, GCSAML, CISH,
FLNA, CENPB, FFAR2, PTPRT, ADCY10, HNRNPA1, PLEKHG4B, TCEANC, ZBTB18, WFDC3, ARL16, RTN3, SACK1E, ATF4, CLEC4A, GPRASP1, ZNF75D, PRSS53, NKRF, ATG4B, ARAP1, RUFY4, TREH, RYBP, RPS3A,
ANKRD2, S100A6, VPREB3, MBD3, TNRC18, PLEC, SLFN11, KCTD12, TNXB, TRA2A, PAPPA2, ZNF319, TNFRSF18, AGPAT1, MTCL3, VPS9D1, MAOB, CCDC154, ZNF653, LDHAL6A, MMP19, MYH14, ENPP1, GATA2, CCL17,
ARHGEF11, AMIGO2, CD1E, CCL24, CD22, NAT14, SRRT, SIM2, GCA, DCAF4L1, IDO2, ATXN1, HOXB6, HSD17B1, HDAC5, OCRL, CYP2A13, AWAT2, PIWIL2, ETS2, HPGDS, GYPC, DIAPH1, CELF3, KPNA4,
ZNF704, PALM3, MRC1, PPDPF, LAIR2, ADAMTS13, CRIP1, CACNA1A, CAPN9
